# regulation of axon extension

Organism: Macaca mulatta
Source: Gene Ontology annotations
Aspect: biological process
Evidence codes: IEA electronic annotation

Any process that modulates the rate, direction or extent of axon extension.

Genes annotated directly (1):
- ABL1 (ABL proto-oncogene 1, non-receptor tyrosine kinase): involved in, IEA

Further genes annotated to more specific terms (26):
- TRPV2 (transient receptor potential cation channel subfamily V member 2)
- MEGF8 (multiple EGF like domains 8)
- TLR9 (toll like receptor 9)
- MT3 (metallothionein 3)
- BMPR2 (bone morphogenetic protein receptor type 2)
- SEMA3G (semaphorin 3G)
- RTN4R (reticulon 4 receptor)
- VEGFA (vascular endothelial growth factor A)
- DSCAM (DS cell adhesion molecule)
- CDH2 (cadherin 2)
- SEMA3A (semaphorin 3A)
- JUP (junction plakoglobin)
- POU4F2 (POU class 4 homeobox 2)
- SEMA7A (semaphorin 7A)
- DIP2B (disco interacting protein 2 homolog B)
- RTN4 (reticulon 4)
- ZFYVE27 (zinc finger FYVE-type containing 27)
- PTPRS (protein tyrosine phosphatase receptor type S)
- MAP3K13 (mitogen-activated protein kinase kinase kinase 13)
- ISLR2 (immunoglobulin superfamily containing leucine rich repeat 2)
- GOLGA4 (golgin A4)
- PLXNA3 (plexin A3)
- MAP2 (microtubule associated protein 2)
- VIM (vimentin)
- ISLR (immunoglobulin superfamily containing leucine rich repeat)
- PLXNA4 (plexin A4)

Identifier: GO:0030516
Parent terms: is a regulation of developmental growth; is a regulation of extent of cell growth
Regulates: regulates axon extension
Child terms with annotated genes: negative regulation of axon extension (7); positive regulation of axon extension (16); regulation of axon extension involved in axon guidance (7)
